Organism: Dictyostelium discoideum
Source: Gene Ontology annotations
Aspect: cellular component
Evidence codes: IBA biological aspect of ancestor

Genes annotated directly: part of, IBA (4):
gemin5 ddx20 strap gemin2

GO term: SMN complex
A protein complex that contains the survival motor neuron (SMN) protein and at least eight additional integral components, including the Gemin2-8 and Unrip proteins; the complex is found in the cytoplasm and in nuclear Gems, and is involved in spliceosomal snRNP assembly in the cytoplasm and in pre-mRNA splicing in the nucleus.
Identifier: GO:0032797
Synonyms: SMN core complex; survival motor neuron complex
Parent terms: is a Sm-like protein family complex; part of SMN-Sm protein complex
